Organism: Homo sapiens
Source: Gene Ontology annotations
Aspect: molecular function
Evidence codes: IBA biological aspect of ancestor; IDA direct assay; IMP mutant phenotype

Genes annotated directly (4):
- SLC36A1 (solute carrier family 36 member 1): enables, IDA (has target start location external side of plasma membrane; has target end location cytoplasmic side of plasma membrane; has input beta-alanine; part of amino acid import across plasma membrane) PMID:19074966
- SLC6A6 (solute carrier family 6 member 6): enables, IDA (has target start location external side of plasma membrane; has target end location cytoplasmic side of plasma membrane; has input beta-alanine; part of amino acid import across plasma membrane) PMID:19074966
- SLC6A14 (solute carrier family 6 member 14): enables, IDA (has target start location external side of plasma membrane; has target end location cytoplasmic side of plasma membrane; has input beta-alanine; part of amino acid import across plasma membrane) PMID:19074966; IBA
- SLC38A5 (solute carrier family 38 member 5): enables, IMP PMID:11243884

Further genes annotated to more specific terms (15):
SLC7A8 SLC3A2 SLC36A2 SLC38A1 SLC38A3 SLC1A4 SLC38A7 SLC38A2 SLC6A17 SLC6A19 SLC36A3 SFXN1 SLC38A4 SLC36A4 SLC6A15

GO term: alanine transmembrane transporter activity
Enables the transfer of alanine from one side of a membrane to the other. Alanine is 2-aminopropanoic acid.
Identifier: GO:0022858
Parent terms: is a neutral L-amino acid transmembrane transporter activity; is a carboxylic acid transmembrane transporter activity
Child terms with annotated genes: L-alanine transmembrane transporter activity (9); alanine:sodium symporter activity (7)
